# NANOG

Organism: Mus musculus
Source: Enrichr library JASPAR PWM Mouse 2025
Set type: genes with a predicted binding motif of a transcription factor near the promoter
Resource: https://jaspar.elixir.no/

Genes (1398):
A1bg A3galt2 Aaas Aadacl4 Abca13 Abcc2 Abcc4 Dcc Abcg2 Abraxas2 Accs Ackr2 Ackr4 Acod1 Acot1 Acot9 Actr10 Actr5 Actr8 Adam21 Adam8 Adcy8 Adgrb3 Adgrg7 Adi1
Adm2 Adprh Agmo Agxt Aifm2 Aifm3 Aimp1 Akain1 Akr1b10 Akr1e1 Akt2 Aktip Aldh16a1 Aldh3b2 Alyref Ambp Amn Anapc16 Ang Ankrd22 Ankrd23 Ankrd31 Ankrd34c Ankrd37 Ankrd40cl
Ankrd54 Ankrd6 Ano10 Ano3 Anxa10 Aoc1 Aopep Aox1 Ap4b1 Ap5m1 Apex1 Apln Aqp6 Aqp8 Arfip1 Arg2 Arhgef15 Arid4a Arl5b Arl8a Armcx1 Armh4 Art4 Ascc1 Asdurf
Atad3a Atf4 Atf6 Atg14 Atg2a Atg4a Atp10b Atp5mk Atp6v0a1 Atp6v0a2 Atp6v1b2 Atp6v1e1 Atp6v1f Atrip Atxn1l Auh B3gnt3 B3gnt8 Baat Bahcc1 Banp Bbs12 Bcl2a1a Bcl7c Bdkrb1
Bend6 Bhlhe41 Bhmt Birc6 Bola3 Bop1 Borcs6 Bpnt1 Brca1 Brip1 Bsx Btbd6 C1s1 Ca13 Cab39l Cabp5 Cacna1a Cacna2d4 Cacng3 Calhm4 Caly Capza1 Card14 Cars1 Casp2
Casp8 Catsper4 Cavin2 Cbll1 Cc2d1b Ccdc14 Ccdc150 Ccdc169 Ccdc186 Ccdc191 Ccdc196 Ccdc32 Ccdc39 Ccdc71l Ccdc89 CCL21 Ccl27a Ccnc Ccng2 Ccnq Cd163 Cd19 Cd200r1 Cd22 Cd300c
Cd300lf Cd59a Cd79a Cdadc1 Cdc5l Cdcp2 Cdh17 Cdh19 Cdh6 Cdip1 Cdk14 Cdk19 Cdk4 Cdkl1 CDY2A Cela2a Celf3 Cenpl Cenpo Cep152 Cep295nl Cercam Cers1 Cers6 Ces1g
CES2 Ces4a Cetn1 Cfap119 Cfap20dc Cfap58 Cfap92 Cfap97 Cfh Chac1 Champ1 Chchd1 Chchd10 Chchd4 Chga Chia1 Chordc1 Chrm2 Chrna4 Cimip7 Cipc CLCA4 Clcc1 Clcn4 Clcnka
Cldn12 CLDN34 CLEC18C Clec1b Clec2d CLEC4C Cln5 Clpsl2 CMTM2 Cnbp Cndp1 Cnep1r1 Cnfn Cnksr3 Cnot12 Cnot3 Cnot6 Cnppd1 Col25a1 Col5a3 Colq Copb2 Cops2 Cops3 Coq6
Coro1b Cort Cox5b Cox6b1 Cpa1 Cpa6 Cpxcr1 Creld2 Crlf2 Crppa Crtc1 Cryab Cryba4 Crybb1 Crybb2 Crygb Crygc Cryl1 Csmd3 Csrp1 Cst11 Csta1 Cstb Ctdspl2 Ctxn2
Ctxn3 Cuedc2 Cul4b Cxcr1 Cyp17a1 Cyp26c1 Cyp27b1 CYP2A7 CYP3A5 CYP4F8 Cyth3 Dapk3 Dars2 Dbnl Dcaf12l2 Dcaf17 Dcakd Dclre1b Ddi2 Ddias Ddit4l Ddx11 Ddx19b Ddx39a Defa6
DEFB105B Dennd4a Depdc7 Derl2 Dhdds Dhrs3 Dhx34 Dhx9 Diaph2 Diaph3 Diras2 Dixdc1 Dnaaf3 Dnaaf6 DNAH7 Dnajb5 Dnajc27 Dnal4 Dnmt1 Dnpep Dntt Dpep2 Dpep3 Dpp10 Dppa2
Drc10 Drc7 Drd3 Dscam Dsg1a Dsg4 Dstyk Dusp10 Dusp12 Dusp5 DYNLT2 E2f1 Ear3 Ears2 Edil3 Ednrb Efemp1 Egfl7 Eif1ax Eif2ak3 Eif2d Eif2s1 Eif4a3 Elac2 Elavl4
Elof1 Elovl1 Emc10 Emp2 Eno1 Enpp3 Epc1 Epgn Epha3 Ephb1 Ephb4 Eps8 Erbin Ercc1 Ercc5 Erich5 Ermap Ermard Ermn Esf1 Etfbkmt Evi5 Exoc1 Ext1 Extl3
Eya1 Eya3 F8 Fabp2 Fabp4 Fam151a Fam171a2 Fam181a Fam20b Fam43a Fam81a FAM9B Fancm Faxc Faxdc2 Fbxl5 Fbxo25 Fbxo9 Fbxw20 Fcer2a Fdcsp Fdx1 Fetub Ffar2 Fgf10
Fhit Fkbp7 Flg2 Flvcr1 Fmnl3 Fndc8 Foxh1 Fpgt FPGT-TNNI3K Fpr2 Frem3 Frmd6 Fscn2 Fshb Fshr Fundc1 Fundc2 Fxyd3 Fyb2 G3bp1 Gabrb3 Gabrg1 Gal3st3 Gal3st4 Galk2
Galm Garin3 Garin5a Gata1 Gata4 Gatd3a Gbp4 Gbp6 Gcnt3 Gdap2 Get3 Gfral Ggct Gimap1 Gins4 Gkn1 Glipr1 Glipr1l1 Glmp Glrx5 Glt8d1 Glyat Gmnn Gorab Gosr2
Gpam Gpatch3 Gphb5 Gpr119 Gpr137c Gpr149 Gpr15 Gpr87 Gramd1c Gramd2b Gramd4 Grb2 Grem2 Gria1 Gria2 Gria3 Grid1 Grk6 Grm5 Grm8 Gsdmc Gsta5 Gstm1 Gstp1 GUCA1ANB-GUCA1A
Guca1b Gucy1a1 Guk1 Gsr Gzmb H1f1 H2ab2 H2ac4 H2al3 H2bc13 H2BW1 H3c13 H4C15 Haao Hal Hamp Hao1 Haus3 Havcr1 Hbegf Hc Hdac6 Hdac9 Heca Hexa
Hikeshi Hipk4 Hjv HLA-DRB5 Hmgb2 Hmgcll1 Hmgn1 Hmmr Hnf1a Hnrnph2 Homez Hook2 Hormad1 Hoxa10 Hsbp1l1 Hsd3b1 Hsf1 Hsp90b1 Hspa1b Hspa5 Hspb6 Hspb9 Htr2b Hunk Huwe1
Ier3 Ifi211 Ifi44 Ifit1bl2 Ifit3 Ifna7 Ift74 Iftap Igfn1 Ikbke Il11ra1 Il18 Il1rapl1 Il2 Il20 Il20rb Il22 Il24 Il36a Il6st Ing3 Inhca Ints14 Intu Irak4
Irgm1 Isl1 ISOC2 Itfg2 Itgb2 Itgbl1 Itpa Jpt2 Kantr Katnal2 Kbtbd7 Kcna10 Kcnab1 Kcnc3 Kcne1 Kcng2 Kcnh8 Kcnip1 Kcnk2 Kcnn2 Kcnu1 Kctd17 Kctd7 Kdelr2 Kdm4b
KHDC1L KIAA1958 Kif17 Kif2a Kif3c Kifc1 KIR2DL4 Kiss1 Klf6 Klhl20 Klk1 Klk6 Klrb1 Klrc1 Kmt2b Kmt5a Kpna2 Kprp Krt26 Krt73 KRTAP10-11 Krtap11-1 KRTAP4-3 KRTAP4-5 Krtdap
Ktn1 Lama2 Lap3 Larp7 Lasp1 Lbx2 Nrl Lcp2 Ldb2 Ldlr Ldlrad4 Leap2 Lelp1 Leprot Lgals12 Lgalsl Lhfpl3 Lhfpl5 Lhx2 Lhx3 Lipf Liph Litaf Lmbrd1 Lmf1
Lmna Lmntd1 Lmo2 Lmod3 Lnx2 LOC107987479 LOC112694756 Lonp1 LPA Lpar2 Lpar6 Lratd1 Lrp1b Lrrc43 Lrrc73 Lrriq3 Lrrtm4 Lsamp Luc7l2 Luc7l3 Luzp1 Ly6g6f LY6S Lynx1 Lypd8
Lyrm7 Lyve1 M1ap Maf1 Magea10 Mageb6-ps MAGEC3 Magee2 Man2b2 Map2k3 Map3k19 Map6d1 Map7 Mapk7 Mapk8 Matn2 Mbip Mboat7 Mc3r Mcm7 Mcmdc2 Mcu Mdn1 Med12 Med12l
Med19 Med24 Mei4 Meiosin Mest Mff Mfn1 Mfn2 Mgat4d Mgmt Miga1 Mis12 Mixl1 Mlh3 Mlst8 Mlxipl Mmaa Mmp13 Mmp28 Mmp8 Morc1 MORC2 Mpg Mpnd Mpp2
Mpv17l2 Mrgprx1 Mro Mrpl33 Mrpl41 Mrpl51 Mms19 Ms4a10 Ms4a13 Msantd5 Mstn Msx2 Mag Mtf2 Mtmr2 Muc15 Musk Mustn1 Mvp Mybpc1 Myh13 Myh14 Myo10 Myo1h Myocd
Mzf1 Napg Naprt Nat8 Natd1 Ncapd2 Nceh1 Ndst4 Ndufa13 Ndufaf5 Ndufaf8 Necap1 Nectin4 Nedd9 Nek2 Nek4 Nek5 Neurod4 Nicol1 Nipsnap3a Nkain2 Nkx2-5 Nkx6-1 NLGN4Y Nlrp14
Nlrp4e Nlrp9b Nme2 Nmt1 Nmur1 Nono Noto Nova1 Noxa1 Npy1r NPY4R2 Nrk Nrn1l Nt5c1a NT5C1B-RDH14 Nthl1 Ntpcr Ntrk3 Nudcd2 Nudt19 Nup35 Nwd2 Nxf2 Nxpe3 Nyap2
Oas1b Oat Ocstamp Olah Olfml1 Oosp2 Oprm1 Or10a3 Or10ad1 OR10AG1 Or10d3 Or10g3 Or10g9 OR10H2 Or10j5 Or10q1 Or10s1 Or10w1 Or10z1 Or11h4 Or11h6 Or13a1 OR14A2 OR14C36 Or14j1
OR1A2 Or1d2 Or1n1 OR2A1 Or2a12 Or2ag2 OR2AJ1 OR2AK2 OR2AP1 Or2h1 OR2L8 OR2T5 OR2T7 Or2w1 Or2y1 Or3a1 OR4A16 Or4a47 Or4b1 Or4c15 Or4c3 OR4C45 OR4C46 OR4C6 Or4d10
Or4e1 Or4f17 Or4k15 OR4X2 OR51C1 Or51f1 Or51i1 Or52a5 Or52b6 Or52e2 OR52E6 Or52k2 Or52l1 Or52n2 Or52r1 Or52w1 Or56b2 OR56B4 Or5al1 Or5an1 Or5b3 Or5c1 Or5d14 Or5d3 OR5H15
OR5K2 OR5K4 Or5m3 OR5P2 OR5T2 OR5T3 OR5W2 Or6b3 Or6c1 Or6c6 Or6c70 OR7A17 OR7D4 OR7E24 OR7G1 OR7G2 Or8a1 Or8b3 Or8d1 Or8d2 OR8G5 OR8H3 Or8k3 OR8K5 OR9H1
Or9i1 Orai3 Orc5 Orm2 Ormdl1 Osbp Osbpl1a Osbpl3 Oser1 Osgep Otol1 Otop1 Mia Pam16 Pank4 Paqr8 Parvg Patl1 Pbk Pbx4 Pcdh10 Pcdh18 Pcdha10 Pcdha11 Pcdha4
Pcdha9 Pcdhb13 Pcdhb2 Pcdhb4 Pcdhb5 Pcdhb6 Pck1 Pcmtd2 Pdcd2l Pde1b Pde6g Pde6h Pdhb Pdilt Pdpk1 Pdxp Pdyn Peli2 Pex16 Pfdn4 Pfkm Pgap1 Pgghg Pgm1 Pgm5
Pgrmc2 Phactr4 Phf10 Phgdh Phldb2 Pi4ka Pigb Pigc Pkhd1l1 Pla2g12b Pla2g6 Plaa Plbd1 Plcd4 Pld3 Pld4 Plek Plin4 Plk5 Plpp6 Plppr2 Plppr4 Plscr1 Plvap Pm20d1
Pms1 Pnkd Poc5 Pogk Poglut1 Poln Polr1d Polr2m Postn Potefam1 Pp2d1 Ppip5k1 Ppp1r12a PPP1R2B Ppp1r3c Ppp1r42 Ppp3cc Ppp4r3c1 Ppp5c Pprc1 Ppt1 Ppwd1 Ppy PRAMEF7 Prcp
Prdx1 Prdx4 Prelid3b Prex2 Prkcq Prkd3 Prl Prlhr Prmt5 Prnp Proc Proser3 Prpf38b Prph2 Prr19 PRR23B Prrt4 Prss2 Prss37 Prss57 Cap1 Psma8 Psmb1 Psmb4 Ptbp2
Ptp4a1 Ptx3 Pus7l PWWP4 Pxdn Pxmp4 Pycr2 Qars1 R3hcc1l Rab30 Rab38 Rab3b Rab3gap1 Rab6a Racgap1 Radil Rag1 Rbm12b1 Rbm44 Rbm5 RBMY1D Rcan2 Rcbtb2 Rdh16 REG1B
Reps1 Resf1 Retnlb Retreg2 Rfc2 Rfx5 Rgs18 Rgs19 Rgs4 Rgs7bp Rgs9bp Rhcg Rhod RIMBP3C Ripor3 Rmdn1 Rmp64 RNASE7 Rnaseh1 Rnd2 Rnf112 Rnf114 Rnf128 Rnf222 Rnf225
Rnf26 Rnf40 Rnf6 Rnf7 Rpa3 Rpl15 Rpl22 Rpl38 Rplp2 Rpn1 Rpn2 Rps20 Rraga Rtl3 Rtl4 Rtl8c Runx1 Runx2 Rwdd4a S100a9 S100z Sack1d Samsn1 Sap18 Sc5d
Scamp2 Scart1 Scfd1 Scg2 SCGB2A1 Scly Scn10a Scn2b Scn4a Scnn1b Sco2 Scpep1 Sdr42e1 Sec14l1 Sec23a Selenoi Selenop SERF1A SERPINA3 SERPINB1 SERPINB3 Serpinb6a Spic Serpinb9 Sesn3
Setdb2 Sap130 Sft2d1 Sgcg Sgpp2 Sgsm3 Sh2d3c Sh3d19 Sh3rf2 Sh3tc2 Sharpin Shcbp1 Shld2 Siah3 Sirpb1a Sirt1 Sirt2 Slamf7 Slamf8 Slc11a2 Slc13a2 Slc15a1 Slc15a2 Slc16a11 Slc1a7
Slc22a13 Slc22a14 SLC22A9 Slc24a4 Slc25a23 Slc26a3 Slc26a7 Slc27a1 Slc2a7 Slc36a2 Slc36a3 Slc38a1 Slc51b SLC60A2 Slc67a2 Slc6a16 Slc6a18 Slc6a20b Slc7a11 Slc9a9 Slc9c1 SLC9C2 SLCO1A2 Slco4a1 SLFN12L
Slitrk1 Slitrk6 Slpi Smlr1 Smox Smyd5 Sntn Snu13 Soat1 Soat2 Sox14 Sox4 Sp8 Spag7 Spam1 Spata2 Spata21 Spata25 Spata3 Spata31g1 Spata31h1 Spata7 Spc24 Spcs1 Spcs3
SPDYE21 SPIN2B Spint4 Spns1 Spock3 Spop Sprr3 Sptlc1 Spty2d1 Srgap2 Srms Srp54a Srpk3 Srsf12 Srsf6 Ss18l2 Ssc4d Sst SSX4B ST20-MTHFS Stambp Stap2 Steep1 Stil Stk35
Stk4 Stmn4 Stoml1 Stpg4 Strc Sts SULT1C3 Sult2a1 Surf2 Svs3a Swsap1 Sycp3 Syt13 Syt9 Taar2 TAAR8 Tacr1 TAF1L Taf5 Taf8 Tafa1 Taok3 Tars2 Tas1r2 TAS2R10
TAS2R13 TAS2R14 Tas2r142-ps5 TAS2R3 TAS2R41 TAS2R7 Tasl Tasp1 Tbc1d13 Tbc1d21 Tbc1d2b Tbce Tbck Tbl2 Tbp Tbpl2 Tbxa2r Tcaim Tceal6 Tcf20 Tchh Tchhl1 TCL1B TCP10L Tctn1
Tecta Tent5b Tepsin Terf1 Tes Tex13d Tex19.1 Tfeb Tgfbr2 Tgm5 Thada Thbs3 Thoc1 Thoc2 Timm8b Tlcd3b Tll1 Tm4sf5 Tmcc2 Tmed9 Tmem115 Tmem126b Tmem14a Tmem14c Tmem154
Tmem17 Tmem170 Tmem176b Tmem179b TMEM191B Tmem207 Tmem213 Tmem214 Tmem216 Tmem225 Tmem232 Tmem260 Tmem50a Tmem52b Tmem74 Tmem94 Tmem98 Tmprss11f Tmprss4 Tmtc2 Tmx1 Tnfaip8l1 Tnfrsf21 Tnfsf11 Tnmd
Tnrc6a Tomm7 Tpcn1 Trappc11 Trappc3l Trappc6b Trhde Trim3 Trim42 Trim43b Trim44 Trim5 TRIM6-TRIM34 Trim7 Trmt61a Trmu Trpc3 Trub1 Tsc2 Tsen2 Tspan1 Tspan31 Tspyl1 Ttc22 Ttc38
Ttc4 Ttf2 Ttll9 Ttr Tut1 Txndc5 Txnl1 Uba2 Ubald2 Ubb Ube2d3 Ube2q2 Ube2s Ube2z Ubfd1 Ubl4a Ubl7 Ubn2 Ubp1 Ubr3 Ubtfl1 Ubxn7 Uchl3 UGT1A3 Ugt1a7c
Ugt3a2 Umad1 Usp19 Usp20 Usp4 Utp20 VN1R4 VN1R5 Vps11 Vps37b Vps37c Vti1b Vwa5a Vxn Washc3 Wdr27 Wdr3 Wdr7 Xab2 Xcl1 Xcr1 Xiap Xpo6 Xrcc6 Yipf4
Yjefn3 Ypel1 Ypel5 Zbtb20 Zc3h3 Zcchc13 Zcchc2 Zdhhc11 Zdhhc24 Zfand2a Zfp146 Zfp260 Zfp37 Zfp385b Zfp414 Zfp503 Zfp512 Zfp521 Zfp583 Zfp62 Zfp672 Zfp692 Zfp74 Zfp775 Zfp786
Zglp1 Zmat2 ZNF274 ZNF280B ZNF334 ZNF34 ZNF429 ZNF454 ZNF558 ZNF606 ZNF644 ZNF665 ZNF713 ZNF724 ZNF747 ZNF77 ZNF780A ZNF845 ZNF892 Znhit3 Zscan26 Zswim7 Zwilch
